Organism: Homo sapiens
Source: miEAA, NPInter mature

microRNAs (2):
- hsa-miR-532-3p
- hsa-miR-744-3p

microRNA set: COLGALT1
